GO term: proton motive force-driven ATP synthesis
Species: Caenorhabditis elegans
Database: Gene Ontology annotations
Description: The chemical reactions and pathways resulting in the formation of ATP driven by transport of protons across a membrane to generate an electrochemical gradient (proton-motive force).
Identifier: GO:0015986
Parent terms: is a ATP biosynthetic process
Child terms with annotated genes: proton motive force-driven mitochondrial ATP synthesis (9)
Aspect: biological process
Evidence codes: IBA biological aspect of ancestor; IEA electronic annotation; NAS non-traceable author statement

Genes annotated directly (1):
- unc-32 (V-type proton ATPase 116 kDa subunit a 1): involved in, NAS PMID:11110798

Genes annotated directly: involved in, IEA; IBA (8):
- asb-1 (ATP synthase F(0) complex subunit B1, mitochondrial)
- asb-2 (ATP synthase F(0) complex subunit B2, mitochondrial)
- atp-1 (ATP synthase subunit alpha, mitochondrial)
- atp-5 (ATP synthase subunit d, mitochondrial)
- atp-6
- F58F12.1 (ATP synthase subunit delta, mitochondrial)
- Y69A2AR.18 (F-ATPase gamma subunit)
- Y82E9BR.3 (ATP synthase c subunit)

Genes annotated directly: involved in, IEA (10):
asg-2, atp-3, R04F11.2, asg-1, T26E3.7, hpo-18, atp-4, R05D3.6, ZC262.5, atp-2

Further genes annotated to more specific terms (3):
R53.4, cyc-1, cox-5B
